GO term: TSC1-TSC2 complex
Species: Aspergillus nidulans FGSC A4
Database: Gene Ontology annotations
Description: A protein complex consisting of at least tumerin and hamartin; its formation may regulate hamartin homomultimer formation. The complex acts as a GTPase activating protein (GAP) for the small GTPase (Rheb), and inhibits the TOR signaling pathway.
Identifier: GO:0033596
Synonyms: tuberin-hamartin complex; tuberous sclerosis complex
Parent terms: is a protein-containing complex; part of cytosol
Aspect: cellular component
Evidence codes: IBA biological aspect of ancestor

Genes annotated directly (1):
- ANIA_06590 (putative GTPase activating protein (Tsc2)): part of, IBA
